Gene set: major depression
Species: Homo sapiens
Database: Harmonizome dataset GAD Gene-Disease Associations
Description: disease cluster belonging to disease group psych (Genetic Association Database)
Set type: disease
Association: gene-disease associations curated from genetic association studies
Measurement: genetic association by data aggregation from genome-wide association and other genetic association studies

Genes (10):
- CRHBP (corticotropin releasing hormone binding protein)
- CHRM2 (cholinergic receptor muscarinic 2)
- HTR2C (5-hydroxytryptamine receptor 2C)
- ABCB1 (ATP binding cassette subfamily B member 1)
- HTR2A (5-hydroxytryptamine receptor 2A)
- SLC6A4 (solute carrier family 6 member 4)
- GABRA5 (gamma-aminobutyric acid type A receptor subunit alpha5)
- HTR1B (5-hydroxytryptamine receptor 1B)
- CRHR2 (corticotropin releasing hormone receptor 2)
- MED12 (mediator complex subunit 12)
